Organism: Sus scrofa
Source: Gene Ontology annotations
Aspect: biological process
Evidence codes: IBA biological aspect of ancestor; IEA electronic annotation

Genes annotated directly (5):
- OTUD7A (OTU deubiquitinase 7A): involved in, IBA
- OTUD7B (OTU deubiquitinase 7B): involved in, IBA
- TNFAIP3 (TNF alpha induced protein 3): involved in, IBA
- USP9X (ubiquitin specific peptidase 9 X-linked): involved in, IEA
- ZRANB1 (zinc finger RANBP2-type containing 1): involved in, IBA; IEA

GO term: protein deubiquitination involved in ubiquitin-dependent protein catabolic process
The removal of one or more ubiquitin groups from a protein as part of a process of ubiquitin-dependent protein catabolism.
Identifier: GO:0071947
Parent terms: is a protein deubiquitination; part of ubiquitin-dependent protein catabolic process
